Organism: Mus musculus
Source: Mouse Genome Informatics, Mammalian Phenotype annotations of single-gene genotypes

Genes whose perturbation gives this phenotype (75):
- Acrbp (proacrosin binding protein): Acrbp<tm1Tba>/Acrbp<tm1Tba> PMID:27303034
- Agfg1 (ArfGAP with FG repeats 1): Agfg1<tm1Jvd>/Agfg1<tm1Jvd> PMID:11711676
- Akap9 (A kinase anchor protein 9): Akap9<repro12>/Akap9<repro12>
- AU040320 (expressed sequence AU040320): AU040320<tm1b(EUCOMM)Wtsi>/AU040320<tm1b(EUCOMM)Wtsi> PMID:29991750
- Brd7 (bromodomain containing 7): Brd7<tm1.2Ligy>/Brd7<tm1.2Ligy> PMID:26878912
- Brwd1 (bromodomain and WD repeat domain containing 1): Brwd1<repro5>/Brwd1<repro5> PMID:18353305; Brwd1<Gt(AW0417)Wtsi>/Brwd1<repro5> PMID:18353305
- Cadm1 (cell adhesion molecule 1): Cadm1<tm1Mrkm>/Cadm1<tm1Mrkm> PMID:16612000
- Ccdc136 (coiled-coil domain containing 136): Ccdc136<em1Smoc>/Ccdc136<em1Smoc> PMID:27076447
- Csnk2a2 (casein kinase 2, alpha prime polypeptide): Csnk2a2<tm1Dcs>/Csnk2a2<tm1Dcs> PMID:10471512
- Cstf2t (cleavage stimulation factor, 3' pre-RNA subunit 2, tau): Cstf2t<tm1Ccma>/Cstf2t<tm1Ccma> PMID:18077340
- Dcaf17 (DDB1 and CUL4 associated factor 17): Dcaf17<tm1.1Assi>/Dcaf17<tm1.1Assi> PMID:29907856
- Dcun1d1 (defective in cullin neddylation 1 domain containing 1): Dcun1d1<Gt(RRR261)Byg>/Dcun1d1<Gt(RRR261)Byg> PMID:30653527
- Dnah17 (dynein, axonemal, heavy chain 17): Dnah17<em1Qsh>/Dnah17<em1Qsh> PMID:31658987
- Dpcd (deleted in primary ciliary dyskinesia): Dpcd/Poll<Gt(OST280355)Lex>/Dpcd/Poll<Gt(OST280355)Lex> PMID:20080492
- Dpy19l2 (dpy-19 like 2): Dpy19l2<tm1Lex>/Dpy19l2<tm1Lex> PMID:22764053
- Fads2 (fatty acid desaturase 2): Fads2<tm1Mtna>/Fads2<tm1Mtna> PMID:21653892
- Fam209 (family with sequence similarity 209): Fam209<em2Osb>/Fam209<em2Osb> PMID:34471926; Fam209<em1Osb>/Fam209<em1Osb> PMID:34471926
- Fsip1 (fibrous sheath-interacting protein 1): Fsip1<em1Nali>/Fsip1<em1Nali> PMID:33901807
- Galnt3 (polypeptide N-acetylgalactosaminyltransferase 3): Galnt3<tm1Tok>/Galnt3<tm1Tok> PMID:23052838
- Gba2 (glucosidase beta 2): Gba2<tm1Rus>/Gba2<tm1Rus> PMID:17080196
- Gmcl1 (germ cell-less, spermatogenesis associated 1): Gmcl1<tm1Nkn>/Gmcl1<tm1Nkn> PMID:12556490; Gmcl1<Gt(OST6847)Lex>/Gmcl1<Gt(OST6847)Lex> PMID:12556490
- Golga2 (golgin A2): Golga2<tm1.2Baos>/Golga2<tm1.2Baos> PMID:28055014
- Golga3 (golgin A3): Golga3<repro27>/Golga3<repro27>
- Gopc (golgi associated PDZ and coiled-coil motif containing): Gopc<tm1.1Tno>/Gopc<tm1.1Tno> PMID:17360959; Gopc<tm1.1Tno>/Gopc<tm1.1Tno> PMID:12149515
- Ica1l (islet cell autoantigen 1-like): Ica1l<em1Jxia>/Ica1l<em1Jxia> PMID:26306493
- inft4: inft4/inft4 PMID:14711786
- inft8: inft8/inft8 PMID:14711786
- inft9: inft9/inft9 PMID:14711786
- Ing2 (inhibitor of growth family, member 2): Ing2<tm1.1Ccha>/Ing2<tm1.1Ccha> PMID:21124965
- Jam3 (junction adhesion molecule 3): Jam3<tm1Rha>/Jam3<tm1Rha> PMID:15372036
- Katnb1 (katanin p80 (WD40-containing) subunit B 1): Katnb1<taily>/Katnb1<taily> PMID:22654669
- Kcnj6 (potassium inwardly-rectifying channel, subfamily J, member 6): Kcnj6<wv>/Kcnj6<wv> PMID:7760215
- Kmt2e (lysine (K)-specific methyltransferase 2E): Kmt2e<tm1.1Hjf>/Kmt2e<tm1.1Hjf> PMID:18952892
- M1ap (meiosis 1 associated protein): M1ap<Gt(RRO290)Byg>/M1ap<Gt(RRO290)Byg> PMID:23269666
- Osbp2 (oxysterol binding protein 2): Osbp2<tm1Arai>/Osbp2<tm1Arai> PMID:24245814
- Pdcl2 (phosducin-like 2): Pdcl2<em1Ncvc>/Pdcl2<em1Ncvc> PMID:36278277
- Pfn3 (profilin 3): Pfn3<em1Hsc>/Pfn3<em1Hsc> PMID:34869336; Pfn3<em2Hsc>/Pfn3<em2Hsc> PMID:34869336; Pfn3<em3Hsc>/Pfn3<em3Hsc> PMID:34869336
- Pfn4 (profilin family, member 4): Pfn4<em1Hsc>/Pfn4<em1Hsc> PMID:35950913; Pfn4<em2Hsc>/Pfn4<em2Hsc> PMID:35950913
- Pick1 (protein interacting with C kinase 1): Pick1<tm1Rlh>/Pick1<tm1Rlh> PMID:19258705
- Pla2g3 (phospholipase A2, group III): Pla2g3<tm1Murm>/Pla2g3<tm1Murm> PMID:20424323
- Pms2 (PMS1 homolog2, mismatch repair system component): Pms2<tm1Lisk>/Pms2<tm1Lisk> PMID:7628019
- Ppp1cc (protein phosphatase 1 catalytic subunit gamma): Ppp1cc<tm1Var>/Ppp1cc<tm1Var> PMID:17301292
- repro10: repro10/repro10
- repro13: repro13/repro13
- repro15: repro15/repro15
- repro16: repro16/repro16
- repro17: repro17/repro17
- repro20: repro20/repro20
- repro21: repro21/repro21
- repro24: repro24/repro24
- repro26: repro26/repro26
- repro28: repro28/repro28
- repro47: repro47/repro47
- repro49: repro49/repro49
- rsph: rsph/rsph PMID:10700192
- Sec23ip (Sec23 interacting protein): Sec23ip<tm1.1Katn>/Sec23ip<tm1.1Katn> PMID:21640725
- Septin12 (septin 12): Septin12<tm1.1Plk>/Septin12<+> PMID:19359518; Septin12<em1Lych>/Septin12<em1Lych> PMID:35547809
- Setx (senataxin): Setx<tm1.1Mfl>/Setx<tm1.1Mfl> PMID:23593030
- Sirt1 (sirtuin 1): Sirt1<tm1Mcby>/Sirt1<tm1Mcby> PMID:12482959
- Slc72a1 (solute carrier family 71 member 1): Mfsd14a<tm1Coll>/Mfsd14a<tm1Coll> PMID:27107036
- Slc9a8 (solute carrier family 9 (sodium/hydrogen exchanger), member 8): Slc9a8<tm1d(KOMP)Wtsi>/Slc9a8<tm1d(KOMP)Wtsi> PMID:28476888
- Smap2 (small ArfGAP 2): Smap2<tm1Sata>/Smap2<tm1Sata> PMID:23864717
- Spaca1 (sperm acrosome associated 1): Spaca1<tm1.1Osb>/Spaca1<tm1.1Osb> PMID:22949614
- Spag4 (sperm associated antigen 4): Spag4<tm1(KOMP)Mbp>/Spag4<tm1(KOMP)Mbp> PMID:26621829; Spag4<tm1(KOMP)Mbp>/Spag4<tm1(KOMP)Mbp> PMID:29663073
- Ssmem1 (serine-rich single-pass membrane protein 1): Ssmem1<em1Osb>/Ssmem1<em1Osb> PMID:32301969
- Styx (serine/threonine/tyrosine interaction protein): Styx<tm1Jedi>/Styx<tm1Jedi> PMID:11842224
- Sun3 (Sad1 and UNC84 domain containing 3): Sun3<em1Qsh>/Sun3<em1Qsh> PMID:32156700
- Sun5 (Sad1 and UNC84 domain containing 5): Sun5<em1Wli>/Sun5<em1Wli> PMID:28945193
- Tdrd5 (tudor domain containing 5): Tdrd5<tm1Sait>/Tdrd5<tm1Sait> PMID:21383078
- Tent5d (terminal nucleotidyltransferase 5D): Tent5d<em1Fzh>/Y PMID:35256600
- Tmf1 (TATA element modulatory factor 1): Tmf1<tm1Unir>/Tmf1<tm1Unir> PMID:20691678
- Tysnd1 (trypsin domain containing 1): Tysnd1<tm1.1Arte>/Tysnd1<tm1.1Arte> PMID:23459139
- Vps13b (vacuolar protein sorting 13B): Vps13b<tm1.2Ics>/Vps13b<tm1.2Ics> PMID:31218450
- Vps54 (VPS54 GARP complex subunit): Vps54<wr>/Vps54<wr> PMID:1955109
- Zpbp (zona pellucida binding protein): Zpbp<tm1Zuk>/Zpbp<tm1Zuk> PMID:17664285

Phenotype: globozoospermia
any structural anomaly of the acrosome resulting in a round sperm head
Identifier: MP:0002686
Synonyms: acrosome malformation of spermatozoa; round sperm heads; round-headed spermatozoa
Parent terms: is a abnormal acrosome assembly
